Organism: Aspergillus nidulans FGSC A4
Source: Gene Ontology annotations
Aspect: biological process
Evidence codes: IBA biological aspect of ancestor

Genes annotated directly (2):
- ANIA_00113 (protein bud3): involved in, IBA
- ANIA_10442 (putative Rho guanyl nucleotide exchange factor): involved in, IBA

Further genes annotated to more specific terms (2):
- ANIA_07206 (Ras family GTPase TEM1)
- ANIA_08751 (serine/threonine-protein kinase sidB)

GO term: regulation of division septum assembly
Any process that modulates the frequency, rate or extent of division septum formation. Division septum formation is the assembly and arrangement of a septum that spans the plasma membrane interface between progeny cells following cytokinesis.
Identifier: GO:0032955
Synonyms: regulation of division septum formation
Parent terms: is a regulation of cell septum assembly
Regulates: regulates division septum assembly
Child terms with annotated genes: positive regulation of division septum assembly (1); regulation of mitotic division septum assembly (2)
